esophageal epithelium
Danio rerio, Alliance of Genome Resources curated wild-type expression

Simple columnar epithelium that lines the esophagus.

Identifier: ZFA:0001499
Parent terms: is a anatomical entity; is a simple columnar epithelium; part of esophagus; part of gut epithelium
Aspect: zebrafish anatomy

Genes expressed here (3):
- comtb (catechol-O-methyltransferase b): (Adult, RNA in situ) PMID:28844929
- fgfr2 (fibroblast growth factor receptor 2): (Larval:Protruding-mouth, RNA in situ) PMID:21925490
- ihha (Indian hedgehog signaling molecule a): (Larval:Protruding-mouth, RNA in situ) PMID:21925490
